# GTP binding

Organism: Sus scrofa
Source: Gene Ontology annotations
Aspect: molecular function
Evidence codes: IBA biological aspect of ancestor; IEA electronic annotation; ISS sequence or structural similarity

Binding to GTP, guanosine triphosphate.

Genes annotated directly (4):
- ARL3 (ADP ribosylation factor like GTPase 3): enables, IEA; ISS
- RAB1B (RAB1B, member RAS oncogene family): enables, IEA; IBA; ISS
- RAB14 (RAB14, member RAS oncogene family): enables, IEA; IBA; ISS
- RAB5A (RAB5A, member RAS oncogene family): enables, IEA; ISS

Genes annotated directly: enables, IEA (228):
RALB LOC100523624 HBS1L RAB43 RAP2A ARL15 ARL8A RERG EIF2B2 GNL3 MRAS EHD3 RHOG MFN1 ANXA6 ERAL1 RAB20 GTPBP4 GNL2 LOC102158400 LOC110260809 RABL3 A0A286ZWW0 RAB8A GIMAP1
RAP2C RASD2 A0A287A0E5 SEPTIN14 GTPBP3 EEF2 MFHAS1 GMPPB TUBB4B RHOBTB2 RHOF ARL4A RRAS2 GSPT1 RAB40B RAB18 LOC100626988 RERGL RIT1 RAB15 RHEB AGAP2 GCH1 EHD4 RAB3D
RNGTT SAR1B RASL12 GIMAP4 TUFM RAB2A RP2 PCK1 GFM1 DNAJC27 GNAT3 ARL1 LOC100514912 GFM2 RAP1A ARL13A GNA14 GIMAP7 RAB3A CPLANE2 F1RMQ6 A0A8W4FHD7 ARL8B IRGC RAB3C
KRAS LSG1 ARL2 GNA15 EFL1 SUCLG2 NKIRAS2 PIP4K2B RAB3B EHD1 SEPTIN4 ARL13B LOC100519177 A0A8W4F6S9 IRGQ RHOQ URGCP RHOB A0A287B3W3 ADSS2 RAB10 GIMAP6 EIF2S3B GSPT2 LOC110258925
ARL9 GNAI1 NRAS SRPRA SRP54 TUBB2B RASD1 RASL10A GTPBP2 GNAO1 ARL10 EFTUD2 GNA11 TGM2 RASL11B RAP1B SEPTIN1 GTPBP8 GNAI2 OLA1 DNM1 MTIF2 RAB8B THG1L ARF3
SEPTIN2 MX2 FGD4 DIRAS2 AGAP1 RHOC RAP2B RRAS RHOT1 RAB29 RAB28 ARHGAP35 RHEBL1 GNAZ SEPTIN11 GNAS GNL3L GNAT1 SEPTIN9 RAB12 RAB33A BMS1 SRL GTPBP1 SEPTIN12
DNM3 GNL1 A0A8W4FEL8 RAB24 NKIRAS1 EHD2 ARF5 SRPRB GNAI3 RAB31 LOC100620900 GNAT2 RAN RASL10B A0A8W4FN28 DIRAS3 RAB7B MTG1 A0A287BAC3 ARL16 RAB5B MX1 SEPTIN8 A0A287BBY0 GNA12
RALA RAB35 GUF1 PCK2 SEPTIN7 GNA13 EEF1A2 ARL11 DNM2 GIMAP2 RAB13 DAPK1 DIRAS1 RAC1 RAB19 TUBB4A OPA1 ERAS GIMD1 RASL11A SEPTIN6 GNAL EIF5B LRRK2 RAB26
HRAS RAB9B GIMAP8 MFN2 RAB23 RAB40C EEFSEC A0A287AVL5 A0A287ARP2 EEF1A1 AGAP3 RAB9A EIF2S3 A0A8D1JXY3 RAB38 SEPTIN10 RHOBTB3 SEPTIN5 SEPTIN3 RIGI RAB7A LRRK1 ADSS1 LOC100624149 SAR1A
HCAR2 ARFRP1 RAB32

Genes annotated directly: enables, IEA; IBA (90):
- ARF1 (ADP ribosylation factor 1)
- ARF2 (ADP-ribosylation factor 2)
- ARF4 (ADP ribosylation factor 4)
- ARL14 (ADP ribosylation factor like GTPase 14)
- ARL4C (ADP ribosylation factor like GTPase 4C)
- ARL4D (ADP ribosylation factor like GTPase 4D)
- ARL5A (ADP ribosylation factor like GTPase 5A)
- ARL5B (ADP ribosylation factor like GTPase 5B)
- ARL6 (ADP ribosylation factor like GTPase 6)
- ATL1 (atlastin GTPase 1)
- ATL2 (atlastin GTPase 2)
- ATL3 (atlastin GTPase 3)
- CDC42 (cell division cycle 42)
- CRACR2A (calcium release activated channel regulator 2A)
- DRG1 (developmentally regulated GTP binding protein 1)
- DRG2 (developmentally regulated GTP binding protein 2)
- F1RSX1
- GBP1 (guanylate binding protein 1)
- GBP2 (guanylate binding protein 2, interferon-inducible)
- GBP5 (guanylate binding protein 5)
- GEM (GTP binding protein overexpressed in skeletal muscle)
- GTPBP10 (GTP binding protein 10)
- IFT27 (intraflagellar transport 27)
- LOC100127131 (tubulin alpha-1C chain)
- LOC100155138 (tubulin alpha-3 chain)
- LOC100155195 (guanylate-binding protein 7)
- LOC100158003 (tubulin alpha-1D chain)
- LOC100510930 (tubulin alpha-3 chain)
- LOC100523310 (guanylate-binding protein 6)
- LOC100523668 (guanylate-binding protein 2-like)
- LOC102161784 (guanylate-binding protein 6)
- MTG2 (mitochondrial ribosome associated GTPase 2)
- P02554
- RAB11A (RAB11A, member RAS oncogene family)
- RAB11B (RAB11B, member RAS oncogene family)
- RAB17 (RAB17, member RAS oncogene family)
- RAB1A (RAB1A, member RAS oncogene family)
- RAB21 (RAB21, member RAS oncogene family)
- RAB22A (RAB22A, member RAS oncogene family)
- RAB25 (RAB25, member RAS oncogene family)
- RAB27B (RAB27B, member RAS oncogene family)
- RAB2B (RAB2B, member RAS oncogene family)
- RAB30 (RAB30, member RAS oncogene family)
- RAB33B (RAB33B, member RAS oncogene family)
- RAB34 (RAB34, member RAS oncogene family)
- RAB36 (RAB36, member RAS oncogene family)
- RAB37 (RAB37, member RAS oncogene family)
- RAB39A (RAB39A, member RAS oncogene family)
- RAB39B (RAB39B, member RAS oncogene family)
- RAB42 (RAB42, member RAS oncogene family)
- RAB44 (RAB44, member RAS oncogene family)
- RAB4A (RAB4A, member RAS oncogene family)
- RAB4B (RAB4B, member RAS oncogene family)
- RAB5C (RAB5C, member RAS oncogene family)
- RAB6A (RAB6A, member RAS oncogene family)
- RAB6B (RAB6B, member RAS oncogene family)
- RABL6 (RAB, member RAS oncogene family like 6)
- RAC2 (Rac family small GTPase 2)
- RAC3 (Rac family small GTPase 3)
- RASEF (RAS and EF-hand domain containing)
- REM1 (RRAD and GEM like GTPase 1)
- REM2 (RRAD and GEM like GTPase 2)
- RHOBTB1 (Rho related BTB domain containing 1)
- RHOD (ras homolog family member D)
- RHOH (ras homolog family member H)
- RHOJ (ras homolog family member J)
- RHOT2 (ras homolog family member T2)
- RHOU (ras homolog family member U)
- RHOV (ras homolog family member V)
- RND1 (Rho family GTPase 1)
- RND2 (Rho family GTPase 2)
- RND3 (Rho family GTPase 3)
- RNF112 (ring finger protein 112)
- RRAD (RRAD, Ras related glycolysis inhibitor and calcium channel regulator)
- RRAGA (Ras related GTP binding A)
- RRAGB (Ras related GTP binding B)
- RRAGC (Ras related GTP binding C)
- RRAGD (Ras related GTP binding D)
- TRIM23 (tripartite motif containing 23)
- TUBA1A (tubulin alpha 1a)
- TUBA4A (tubulin alpha 4a)
- TUBA8 (tubulin alpha 8)
- TUBAL3 (tubulin alpha like 3)
- TUBB (tubulin beta class I)
- TUBB1 (tubulin beta 1 class VI)
- TUBB3 (tubulin beta 3 class III)
- TUBB6 (tubulin beta 6 class V)
- TUBD1 (tubulin delta 1)
- TUBE1 (tubulin epsilon 1)
- TUBG2 (tubulin gamma 2)

Genes annotated directly: enables, IEA; ISS; IBA (4):
ARF6, RAB27A, RHOA, TUBA1B

Identifier: GO:0005525
Parent terms: is a guanyl ribonucleotide binding; is a purine ribonucleoside triphosphate binding; is a anion binding
